Organism: Candida dubliniensis CD36
Source: Gene Ontology annotations
Aspect: molecular function
Evidence codes: IEA electronic annotation

Genes annotated directly (1):
- CD36_02540 (uncharacterized protein): enables, IEA

GO term: protein-succinyllysine desuccinylase activity
Catalysis of the reaction: N(6)-succinyl-L-lysyl-[protein] + NAD+ + H2O = 2''-O-succinyl-ADP-D-ribose + nicotinamide + L-lysyl-[protein].
Identifier: GO:0036055
Synonyms: peptidyl-succinyllysine desuccinylase activity
Parent terms: is a NAD-dependent protein lysine deacylase activity
